histone H4 acetyltransferase activity
Dictyostelium discoideum, Gene Ontology annotations

Catalysis of the reaction: acetyl-CoA + histone H4 = CoA + acetyl-histone H4.

Identifier: GO:0010485
Synonyms: H4 histone acetylase activity; H4 histone acetyltransferase activity
Parent terms: is a histone acetyltransferase activity
Aspect: molecular function
Evidence codes: IBA biological aspect of ancestor

Genes annotated directly (2):
- DDB_G0274269 (hypothetical protein): enables, IBA
- DDB_G0275159 (hypothetical protein): enables, IBA
